GO term: V1B vasopressin receptor binding
Species: Rattus norvegicus
Database: Gene Ontology annotations
Description: Binding to a V1B vasopressin receptor.
Identifier: GO:0031895
Parent terms: is a vasopressin receptor binding
Aspect: molecular function
Evidence codes: IMP mutant phenotype

Genes annotated directly (1):
- Avp (arginine vasopressin): enables, IMP PMID:7624319
